proximal/distal pattern formation involved in pronephric nephron development
Xenopus tropicalis, Gene Ontology annotations

The regionalization process in which specific areas of cell differentiation are determined along a proximal/distal axis of the pronephros.

Identifier: GO:0072196
Synonyms: pronephros proximal/distal pattern formation
Parent terms: is a proximal/distal pattern formation involved in nephron development; part of pronephric nephron development
Aspect: biological process
Evidence codes: ISS sequence or structural similarity

Genes annotated directly (1):
- irx1 (iroquois homeobox 1): acts upstream of or within, ISS
